Organism: Caenorhabditis elegans
Source: WormEnrichr library GO Biological Process 2018
Set type: genes annotated to a Gene Ontology biological process

Genes (23):
hda-1, sel-11, osm-11, tsp-21, sel-2, dos-3, sel-5, sel-12, ego-2, chc-1, bre-4, dos-1, sel-9, sel-7, hop-1, vav-1, osm-7, sel-10, bre-5, sao-1, mdt-29, sel-1, lgl-1

Gene set: regulation of Notch signaling pathway (GO:0008593)
